# BUPARLISIB HYDROCHLORIDE

Organism: Homo sapiens
Source: DGIdb

Targets (10):
- PIK3CA (phosphatidylinositol-4,5-bisphosphate 3-kinase catalytic subunit alpha): inhibitor; MyCancerGenomeClinicalTrial
- PIK3CB (phosphatidylinositol-4,5-bisphosphate 3-kinase catalytic subunit beta): inhibitor; MyCancerGenomeClinicalTrial
- PIK3CD (phosphatidylinositol-4,5-bisphosphate 3-kinase catalytic subunit delta): inhibitor; MyCancerGenomeClinicalTrial
- PIK3CG (phosphatidylinositol-4,5-bisphosphate 3-kinase catalytic subunit gamma): inhibitor; MyCancerGenomeClinicalTrial
- PIK3R1 (phosphoinositide-3-kinase regulatory subunit 1): inhibitor; MyCancerGenomeClinicalTrial
- PIK3R2 (phosphoinositide-3-kinase regulatory subunit 2): inhibitor; MyCancerGenomeClinicalTrial
- PIK3R3 (phosphoinositide-3-kinase regulatory subunit 3): inhibitor; MyCancerGenomeClinicalTrial
- PIK3R4 (phosphoinositide-3-kinase regulatory subunit 4): inhibitor; MyCancerGenomeClinicalTrial
- PIK3R5 (phosphoinositide-3-kinase regulatory subunit 5): inhibitor; MyCancerGenomeClinicalTrial
- PIK3R6 (phosphoinositide-3-kinase regulatory subunit 6): inhibitor; MyCancerGenomeClinicalTrial
